# PMC6547541-13059 2019 1713 MOESM2 ESM.xlsx-Eig DN-Unnamed 60

Organism: Homo sapiens
Source: Enrichr library Rummagene signatures
Set type: gene sets mined from supplementary tables of open-access papers
Resource: https://rummagene.com/

Labelled down (36):
OTUD7B, POLR2H, POU2AF1, PPARD, PRDM16, PROX1, PRR15, RBPJ, RELB, RIPK3, RRAD, RTN4R, SGK1, SLC19A1, SLC9A1, SMAD1, SPRY1, SPTBN5, SULT1A1, SULT1A2, SULT1A3, SULT1A4, TGIF2, TLR3, TNFRSF10A,
TNFRSF10B, TNFRSF10C, TNFRSF10D, TPBG, TRPM4, UBA7, VTN, YAP1, ZBTB16, ZFHX3, ZNF704

Study: PMC6547541
